# protein localization to chromosome, centromeric region

Organism: Bos taurus
Source: Gene Ontology annotations
Aspect: biological process
Evidence codes: IEA electronic annotation; ISS sequence or structural similarity

Any process in which a protein is transported to, or maintained at, the centromeric region of a chromosome.

Genes annotated directly (1):
- HASPIN (histone H3 associated protein kinase): involved in, IEA; ISS

Genes annotated directly: involved in, IEA (4):
CENPA LOC782601 RB1 A0AAA9S2K6

Further genes annotated to more specific terms (8):
- AURKB (aurora kinase B)
- CDK1 (cyclin dependent kinase 1)
- KNL1 (kinetochore scaffold 1)
- KNTC1 (kinetochore associated 1)
- MTBP (MDM2 binding protein)
- SPDL1 (spindle apparatus coiled-coil protein 1)
- ZW10 (zw10 kinetochore protein)
- ZWILCH (zwilch kinetochore protein)

Identifier: GO:0071459
Synonyms: protein localisation to chromosome, centromeric region; protein localization to centromere; protein localization to chromosome, centric region
Parent terms: is a protein localization to chromosome
Child terms with annotated genes: protein localization to kinetochore (8)
